Combined immunodeficiency due to IL21R deficiency ORPHA:357329
Homo sapiens, Enrichr library Orphanet Augmented 2021

Set type: genes associated with a disease
Resource: http://www.orphadata.org/

Genes (101):
- ACAP1 (ArfGAP with coiled-coil, ankyrin repeat and PH domains 1)
- AKNA (AT-hook transcription factor)
- APOBEC3G (apolipoprotein B mRNA editing enzyme catalytic subunit 3G)
- ARHGAP15 (Rho GTPase activating protein 15)
- ARHGAP30 (Rho GTPase activating protein 30)
- ARHGAP9 (Rho GTPase activating protein 9)
- BIN2 (bridging integrator 2)
- BTLA (B and T lymphocyte associated)
- C16orf54 (chromosome 16 open reading frame 54)
- CCR4 (C-C motif chemokine receptor 4)
- CCR7 (C-C motif chemokine receptor 7)
- CD226 (CD226 molecule)
- CD28 (CD28 molecule)
- CD37 (CD37 molecule)
- CD48 (CD48 molecule)
- CD52 (CD52 molecule)
- CD53 (CD53 molecule)
- CD6 (CD6 molecule)
- CD84 (CD84 molecule)
- CEACAM21 (CEA cell adhesion molecule 21)
- CLEC17A (C-type lectin domain containing 17A)
- CLEC2D (C-type lectin domain family 2 member D)
- CLECL1 (C-type lectin like 1)
- CNR2 (cannabinoid receptor 2)
- CORO1A (coronin 1A)
- CXCR3 (C-X-C motif chemokine receptor 3)
- CXorf65 (chromosome X open reading frame 65)
- CYTH4 (cytohesin 4)
- CYTIP (cytohesin 1 interacting protein)
- DOCK2 (dedicator of cytokinesis 2)
- DOK2 (docking protein 2)
- EVI2B (ecotropic viral integration site 2B)
- FERMT3 (FERM domain containing kindlin 3)
- GBP5 (guanylate binding protein 5)
- GMFG (glia maturation factor gamma)
- GPR132 (G protein-coupled receptor 132)
- GPR174 (G protein-coupled receptor 174)
- GPR18 (G protein-coupled receptor 18)
- GPR183 (G protein-coupled receptor 183)
- GPR65 (G protein-coupled receptor 65)
- GVINP1 (GTPase, very large interferon inducible pseudogene 1)
- HCST (hematopoietic cell signal transducer)
- IKZF1 (IKAROS family zinc finger 1)
- IKZF3 (IKAROS family zinc finger 3)
- IL12RB1 (interleukin 12 receptor subunit beta 1)
- IL16 (interleukin 16)
- IL21R (interleukin 21 receptor)
- IL2RA (interleukin 2 receptor subunit alpha)
- IL2RG (interleukin 2 receptor subunit gamma)
- IRF4 (interferon regulatory factor 4)
- ITGAL (integrin subunit alpha L)
- ITGB7 (integrin subunit beta 7)
- ITK (IL2 inducible T cell kinase)
- JAK3 (Janus kinase 3)
- KLHL6 (kelch like family member 6)
- LAT (linker for activation of T cells)
- LAT2 (linker for activation of T cells family member 2)
- LAX1 (lymphocyte transmembrane adaptor 1)
- LPXN (leupaxin)
- LSP1 (lymphocyte specific protein 1)
- LTA (lymphotoxin alpha)
- LTB (lymphotoxin beta)
- LY9 (lymphocyte antigen 9)
- MAP4K1 (mitogen-activated protein kinase kinase kinase kinase 1)
- MEI1 (meiotic double-stranded break formation protein 1)
- MYO1G (myosin IG)
- NCF1 (neutrophil cytosolic factor 1)
- NCKAP1L (NCK associated protein 1 like)
- NCR3 (natural cytotoxicity triggering receptor 3)
- NLRC3 (NLR family CARD domain containing 3)
- P2RY10 (P2Y receptor family member 10)
- P2RY8 (P2Y receptor family member 8)
- PATL2 (PAT1 homolog 2)
- PIK3CD (phosphatidylinositol-4,5-bisphosphate 3-kinase catalytic subunit delta)
- PSTPIP1 (proline-serine-threonine phosphatase interacting protein 1)
- PTPN22 (protein tyrosine phosphatase non-receptor type 22)
- PTPN7 (protein tyrosine phosphatase non-receptor type 7)
- PTPRC (protein tyrosine phosphatase receptor type C)
- PYHIN1 (pyrin and HIN domain family member 1)
- RASAL3 (RAS protein activator like 3)
- RCSD1 (RCSD domain containing 1)
- RHOH (ras homolog family member H)
- S1PR4 (sphingosine-1-phosphate receptor 4)
- SASH3 (SAM and SH3 domain containing 3)
- SELPLG (selectin P ligand)
- SEPTIN1 (septin 1)
- SIT1 (signaling threshold regulating transmembrane adaptor 1)
- SLAMF1 (signaling lymphocytic activation molecule family member 1)
- SLAMF6 (SLAM family member 6)
- SNX20 (sorting nexin 20)
- SP140 (SP140 nuclear body protein)
- SPN (sialophorin)
- TAGAP (T cell activation RhoGTPase activating protein)
- TASL (TLR adaptor interacting with endolysosomal SLC15A4)
- TBC1D10C (TBC1 domain family member 10C)
- TBX21 (T-box transcription factor 21)
- TNFSF14 (TNF superfamily member 14)
- TRAC (T cell receptor alpha constant)
- TRAF3IP3 (TRAF3 interacting protein 3)
- WAS (WASP actin nucleation promoting factor)
- ZC3H12D (zinc finger CCCH-type containing 12D)
